PLEKHO2
Homo sapiens, miEAA, NPInter mature

microRNAs (21):
hsa-miR-4770, hsa-miR-24-2-5p, hsa-miR-920, hsa-miR-606, hsa-miR-143-3p, hsa-miR-30e-3p, hsa-miR-4300, hsa-miR-1909-3p, hsa-miR-6088, hsa-miR-1-3p, hsa-miR-873-5p, hsa-miR-558, hsa-miR-30a-3p, hsa-miR-206, hsa-miR-613, hsa-miR-2110, hsa-miR-361-3p, hsa-miR-4283, hsa-miR-30c-1-3p, hsa-miR-30d-3p, hsa-miR-30b-3p
